# CDP phosphatase activity

Organism: Macaca mulatta
Source: Gene Ontology annotations
Aspect: molecular function
Evidence codes: IEA electronic annotation

Catalysis of the reaction: CDP + H2O = CMP + phosphate.

Genes annotated directly: enables, IEA (5):
- ENTPD6 (ectonucleoside triphosphate diphosphohydrolase 6)
- FAM161B (FAM161 centrosomal protein B)
- ENTPD4 (ectonucleoside triphosphate diphosphohydrolase 4)
- ENTPD5 (ectonucleoside triphosphate diphosphohydrolase 5)
- PYGB (glycogen phosphorylase B)

Identifier: GO:0036384
Synonyms: CDPase activity; cytidine diphosphatase activity; cytidine-diphosphatase activity
Parent terms: is a nucleoside diphosphate phosphatase activity
